SOX3 (SRY-box transcription factor 3)
Homo sapiens, ChEA3 tissue library, liver

Content: genes co-expressed with the factor in samples of this tissue

Co-expressed genes (300):
OR5P2, MRPL57P7, KB-1183D5.16, COL11A2P1, RP11-262M14.2, RP11-98L5.5, C4orf51, MIX23P1, COX6B1P3, RP11-509P12.1, RP11-480O10.2, AKIRIN1P2, RPS23P3, CH17-140K24.5, OR8D4, AC002542.2, MRPL9P1, RP11-221H10.2, ZNF285CP, ADH5P2, OR7E24, HMGB3P17, KB-1592A4.16, FABP2, CBLIF,
MS4A5, ZNF75BP, OR4F28P, MAB21L1, AC006026.9, OR7E55P, IQSEC3P1, OR6A2, RPL32P26, IFT57, HSPA8P16, AC018463.4, KCNJ13, RP11-112L18.1, CHIAP3, PLEKHG7, CH17-125A10.1, ZRSR2, BCRP6, ARL4AP1, GRIA4, AC026369.1, ST13P21, ASZ1, SHCBP1L,
ANGPTL5, ENPP7P6, GJA6P, RPSAP16, NXPE4, ATP4B, AMER3, PHF5AP1, PMS2P2, IL5, TPTE2P2, CDKL1, ATP5PBP1, IFNA20P, RP1-97D16.1, SLU7, MTND5P23, WDR74, CACNA1A, MSX1, NUDT19P5, CTD-2021A8.2, RPL7P17, MLN, CFC1B,
PPM1N, NAP1L1P2, PCNX2, PGAM1P7, HINT3, TRO, OR2D3, RNASEH2B, FAM110D, SMIM12P1, NXPE1, SERAC1, CSF2RA, CD3G, RAD52, CPA2, SYT14, GBP1P1, MTHFD2P1, DCUN1D3, EYA1, PTCH1, GPR85, CHRNA6, CNMD,
RIPPLY3, RP11-701H24.9, BCDIN3D, PCDHA5, ADRB1, AC003002.6, RP11-93O17.2, BLTP3A, MAGED4, RP5-928E24.4, TRIM72, ARHGAP44, PHB2, AADACL3, RP11-420K10.1, RP11-54F2.1, PCDHA14, FGF8, USF1, RBM14-RBM4, RP11-434C1.4, RP11-540D14.8, LMO3, DNAJB5P1, ZNF268,
RP11-315D13.1, DCLRE1C, EFR3B, RP11-532F6.2, RP11-731D1.1, ASCL4, TMEM207, C19orf81, CELF5, ZNF280B, ALG3P1, GPATCH2, PAX6, RP11-43P5.1, RP11-365D23.4, ALG14, RP11-293B7.1, SKIC3, TOX4, RPL7AP64, ADGRF3, ZNF688, RP11-1110J8.1, ZNF66, LSM6,
RP11-347J14.4, VDAC1P4, SRMP2, RPL23A, CDC42SE1, TIMM50, PPIL6, PARD6B, GCM1, NOP58, RIIAD1, HMGN1P14, KHDC1, CNR2, LYPD4, CICP23, SCRG1, SENP2, METTL21C, ANKRD13D, ADCY9, ZNF320, CTD-2062F14.2, ZNF70, FAM216B,
PRKG2, RP11-493G17.4, NOP56, LLNLF-187D8.1, TIAL1, NEK8, CSKMT, SCUBE1, NPM1P13, RP11-382N13.1, RPS2P45, C12orf57, ZNF333, RP11-113I24.1, DUSP15, SALL3, SLC25A48, PCDHB1, DPP6, GDPGP1, SFI1, OR7E148P, MYOG, RP5-994D16.11, RP11-444E17.6,
WNT3, SNHG33, RP11-358L22.2, MALRD1, TRIML2, SUZ12P1, RP11-369K16.1, RP11-820K3.2, CTD-3006G17.2, EMX2, TNFSF13B, RANBP1, MYO3B, FAM76A, CNKSR2, CNTROB, RPGRIP1, OTUD3, SMARCC2, ZNF738, H4C2, GABBR2, RP11-48O20.5, BNIP3P4, LRRTM4,
TMEM132D, SPATA17, SLC30A7, KXD1, CTC1, AC121251.1, AC018892.9, PCDHA10, STAG2, CLEC11A, CDC5L, PAFAH1B2, RSRC1, RP11-154D6.2, ISL1, SNHG32, ZNF20, RP11-697N18.2, ANKRD66, RP11-39H3.1, TBR1, BNIP5, LRRC37A, LEKR1, KCNE4,
H4C16, FAM110B, FERRY3, RHD, QRICH1, ABCB5, RPL13, RBMX, TAF1D, RPS3AP46, LNP1, HHLA2, IGFL2, ZNF652, PGAM1P11, ARID5B, UBAP2, METTL16, FBXL17, CRB2, CACNG7, CCR4, SDC3, ROR1, RACK1,
CDH7, USP11, CCAR1, PSG2, RNASEH1, DNAH2, DNAJB12, SCAND3, ZDHHC15, FAM193A, TMEM88, GRM3, ADGRL3, PODXL, PGBD4, NDUFS7, EIF1P6, SHOX, WDR36, VRTN, MIR9-1HG, PCDH10, FOCAD, CTD-2224J9.8, CRABP1
